Organism: Homo sapiens
Source: DSigDB
Evidence: ChEMBL activity

Targets (6):
- APEX1 (apurinic/apyrimidinic endodeoxyribonuclease 1): Potency 39810.7 nM
- CYP1A2 (cytochrome P450 family 1 subfamily A member 2)
- CYP2C19 (cytochrome P450 family 2 subfamily C member 19)
- CYP2C9 (cytochrome P450 family 2 subfamily C member 9): Potency 3162.3 nM; Potency 10000.0 nM; AC50 3162.28 nM
- CYP2D6 (cytochrome P450 family 2 subfamily D member 6 (gene/pseudogene))
- TDP1 (tyrosyl-DNA phosphodiesterase 1): Potency 8912.5 nM

Compound: nimesulide
